# hsa-miR-2276-5p

Organism: Homo sapiens
Source: DIANA-TarBase v9

Targets supported by HITS-CLIP (93):
AARS1, ADNP, ALDH4A1, ATOSB, ATXN3, BMPER, CAPZB, CHN1, CNTN1, COCH, CREG2, CS, CSMD1, CTCF, CTNNA2, CYBB, DENND4C, DHRS11, DIAPH1, DOCK4, EIF3CL, EIF4G2, EIF4G3, ENDOD1, ENSG00000250349,
ENSG00000285304, EXOC2, FMR1, FOXP2, GATB, GRIN2A, GSS, GTF3C1, GUCY1B1, IKZF5, JMY, KIF1C, KIF21A, LAP3, LSM14B, LSM8, MADD, MAG, MARVELD2, MEF2A, MICALL1, MRPS9, MTMR6, MYH10, MYH14,
MYH9, NCOA1, NCOA7, NCOR1, NDUFB10, NDUFS1, NEO1, NNT, PACRGL, PARN, PCDH8, PDPK1, PDXP, PGPEP1, PHGDH, PIK3C3, PLEC, PNP, PPIP5K2, PPP1R10, PRKDC, PTK2B, PTPRT, QTMAN, RAB1A,
RAD1, RAD21, RBM18, RPS6KA5, SEC23B, SIN3A, SRP68, STRBP, SYNJ2, TEK, TENM1, TMEM132B, TMEM33, TSPAN7, WBP2, ZC3H13, ZNF536, ZRANB2
